# abnormal granulosa cell morphology

Organism: Mus musculus
Source: Mouse Genome Informatics, Mammalian Phenotype annotations of single-gene genotypes

any structural anomaly of a supporting cell for the developing female gamete in the ovary of mammals; granulosa cells form a single layer around the mammalian oocyte in the primordial ovarian follicle and advance to form a multilayered cumulus oophorus surrounding the ovum in the Graafian follicle

Genes whose perturbation gives this phenotype (15):
- Hmmr (hyaluronan mediated motility receptor (RHAMM)): Hmmr<tm1Plou>/Hmmr<tm1Plou> PMID:25750434
- Fshr (follicle stimulating hormone receptor): Fshr<tm1Saco>/Fshr<+> PMID:12135868
- Prop1 (paired like homeodomain factor 1): Prop1<df>/Prop1<df> PMID:31987917
- Fmr1 (fragile X messenger ribonucleoprotein 1): Fmr1<tm1Usdn>/Fmr1<tm1Usdn> PMID:22470123
- Cdkn1b (cyclin dependent kinase inhibitor 1B): Cdkn1b<tm1Kin>/Cdkn1b<tm1Kin> PMID:8646779
- Wt1 (WT1 transcription factor): Wt1<tm1Vih>/Wt1<+> PMID:24009315
- Zp1 (zona pellucida glycoprotein 1): Zp1<tm1Dean>/Zp1<tm1Dean> PMID:10433913
- Gja1 (gap junction protein, alpha 1): Gja1<M1Jrt>/Gja1<+> PMID:19259389
- Nlrp2 (NLR family, pyrin domain containing 2): Nlrp2<tm1a(KOMP)Wtsi>/Nlrp2<tm1a(KOMP)Wtsi> PMID:28317850
- Npc1 (NPC intracellular cholesterol transporter 1): Npc1<m1N>/Npc1<m1N> PMID:15105438
- Mex3b (mex3 RNA binding family member B): Mex3b<tm1.2Mbld>/Mex3b<tm1.2Mbld> PMID:24803656
- Clpp (caseinolytic mitochondrial matrix peptidase proteolytic subunit): Clpp<Gt(IST11134F10)Tigm>/Clpp<Gt(IST11134F10)Tigm> PMID:23851121; Clpp<Gt(IST13563G11)Tigm>/Clpp<Gt(IST13563G11)Tigm> PMID:23851121
- Fads2 (fatty acid desaturase 2): Fads2<tm1Wst>/Fads2<tm1Wst> PMID:19172737
- Casp3 (caspase 3): Casp3<tm1Flv>/Casp3<tm1Flv> PMID:11356696
- Gas2 (growth arrest specific 2): Gas2<tm1(GFP/cre/ERT2)Pzg>/Gas2<tm1(GFP/cre/ERT2)Pzg> PMID:27734842

Further genes annotated to more specific terms (4):
- Ptx3 (pentraxin related gene)
- Zp3 (zona pellucida glycoprotein 3)
- Esr2 (estrogen receptor 2 (beta))
- Zp2 (zona pellucida glycoprotein 2)

Identifier: MP:0008868
Parent terms: is a abnormal ovarian follicle morphology
Child terms with annotated genes: abnormal cumulus oophorus morphology (5)
